Set: PMC3470785-NIHMS377161-supplement-3.pdf-367-CEBPG CEBPG
Species: Homo sapiens
Database: Enrichr library Rummagene transcription factors
Study: PMC3470785
Set type: gene sets mined from supplementary tables of open-access papers
Resource: https://rummagene.com/

Genes (38):
SIRPA H2AB3 TMEFF1 CABIN1 GOLGA4 GRHL3 LPIN2 H2AB1 EFTUD2 TSPYL6 IL36R MCM2 POLR2C WDR24 TSPYL1 RIPK2 H2AB2 PALM2AKAP2 MTMR6 SLC24A4 ETV6 MSANTD3-TMEFF1 LRFN3 NUP133 ZNF236
DNAJC17 LSM4 PIK3R3 TSLP SLC9A1 PLEKHO2 NECAB3 LRRC4 PARP2 SACM1L FGF11 MFRP SLIRP
